Disease: salivary gland disease
Species: Xenopus tropicalis
Database: Alliance of Genome Resources disease annotations
Description: A mouth disease located in the salivary gland.
Identifier: DOID:10854
Synonyms: non-neoplastic salivary gland disease; salivary gland diseases
Parent terms: is a mouth disease
Child terms with annotated genes: aplasia of lacrimal and salivary glands (1); submandibular gland disease (1); Salivary Gland Neoplasms (6); Xerostomia (59)
Evidence codes: IEA electronic annotation

Associated genes (3):
- anxa7 (annexin A7): marker via orthology, IEA based on ANXA7 (Hsa)
- chaf1b (chromatin assembly factor 1 subunit B): marker via orthology, IEA based on CHAF1B (Hsa)
- xrcc1 (X-ray repair complementing defective repair in Chinese hamster cells 1): marker via orthology, IEA based on XRCC1 (Hsa)

Further genes annotated to more specific terms (67):
muc5ac, LOC116412004, LOC100494903, cldn10, LOC100489735, apcs.2, fn1, il10, cldn10l, tgfb1, ccr7, nefl, il18, satb1, LOC100496716, crp.1, apcs.3, rorc, ctla4, aire, stat4, st14, hnrnph1, cyp1a1, cast,
gon4l, LOC100494743, sell, mtus1, ca2, thbs1, crp.2, cd40lg, selp, pon2, ptgs1, gdnf, lta, bdnf, e2f1, LOC105947414, tnf, apoe, fas, ccr2, map3k14, muc19, ifng, id3, hmox1,
kdr, tnfsf13b, mhc2-daa, mmp9.2, ca1, nfkbia, uchl1, fgf10, vim, mhc2-dab, ptpn22, LOC100491214, txlna, LOC108647333, plag1, il6, cyp19a1
